Cell type: Outer radial glia, Cortex
Species: Homo sapiens
Database: CellMarker 2.0
Cell Ontology: CL:0000681
Papers: Multimodal profiling of the transcriptional regulatory landscape of the developing mouse cortex identifies Neurog2 as a key epigenome remodeler. Nature neuroscience 2022 (PMID 35132236)
Tissue: Cortex
Condition: normal

Marker genes (4):
- FAM107A (family with sequence similarity 107 member A): experiment (PMID 35132236)
- HOPX (HOP homeobox): experiment (PMID 35132236)
- MOXD1 (monooxygenase DBH like 1): experiment (PMID 35132236)
- MT3 (metallothionein 3): experiment (PMID 35132236)
